Organism: Homo sapiens
Source: Harmonizome dataset CTD Gene-Chemical Interactions
Set type: chemical
Association: gene-chemical associations by manual literature curation
Measurement: association by literature curation

Genes (12):
NFE2L2, AHR, PRKN, PDYN, CFLAR, BIRC5, TNFRSF10B, TAF1, PPARG, CEBPA, PARP1, SP1

Gene list: epoxomicin
A tripeptide consisting of an Ile-Ile-Thr-NH2 sequence N-substituted on the threonamide amidic nitrogen with a (2S)-4-methyl-1-[(2R)-2-methyloxiran-2-yl]-1-oxopentan-2-yl group and with acetyl and methyl groups on the nitrogen of the isoleucine residue distal to the threonamide; a naturally occurring selective proteasome inhibitor with anti-inflammatory activity. (Chemical Entities of Biological Interest Ontology, CHEBI_42265)
Link: http://ctdbase.org/detail.go?type=chem&acc=C078846
